Organism: Canis lupus familiaris
Source: Gene Ontology annotations
Aspect: cellular component
Evidence codes: IEA electronic annotation

Genes annotated directly (2):
- LAMA1 (laminin subunit alpha 1): part of, IEA
- LAMB1 (laminin subunit beta 1): part of, IEA

GO term: laminin-111 trimer
A laminin complex composed of alpha1, beta1 and gamma1 polypeptide chains.
Identifier: GO:0005606
Synonyms: laminin-1 complex; laminin-111 complex
Parent terms: is a laminin trimer
